Organism: Caenorhabditis elegans
Source: Gene Ontology annotations
Aspect: cellular component
Evidence codes: IBA biological aspect of ancestor

Genes annotated directly (3):
- arx-7 (Actin-related protein 2/3 complex subunit 5): is active in, IBA
- C46H11.3 (putative actin-related protein 2/3 complex subunit 5): is active in, IBA
- cap-1 (F-actin-capping protein subunit alpha): is active in, IBA

Further genes annotated to more specific terms (24):
act-5 aipl-1 ani-1 ani-2 ani-3 atn-1 cap-2 cyk-1 dbn-1 hipr-1 ifb-2 lgl-1 nab-1 pkc-3 rtkn-1 sma-1 spc-1 spc-2 tag-138 unc-70 unc-78 unc-94 wsp-1 Y50D7A.10

GO term: cortical cytoskeleton
The portion of the cytoskeleton that lies just beneath the plasma membrane.
Identifier: GO:0030863
Parent terms: is a cytoskeleton; part of cell cortex
Child terms with annotated genes: cortical actin cytoskeleton (24)
